Organism: Homo sapiens
Source: miEAA, miRWalk GO mature

microRNAs (4):
hsa-miR-17-3p, hsa-miR-26b-5p, hsa-miR-335-5p, hsa-miR-98-5p

microRNA set: GO0035590 purinergic nucleotide receptor signaling pathway
